Organism: Homo sapiens
Source: Orphanet rare diseases and associated genes

Associated genes (1):
- F8 (coagulation factor VIII): disease-causing germline mutation(s), PMID:20301578 PMID:25611311 PMID:19302446

Disease: Bleeding disorder in hemophilia A carriers
A rare bleeding disorder in association with carrier mutations in the F8 gene (Xq28) encoding coagulation factor VIII (FVIII), with a biological activity of FVIII ≥40 IU/dL and characterized clinically by abnormal bleeding as a result of minor injuries or following trauma, surgery or tooth extraction. Spontaneous hemorrhages may occur occasionally. Heavy menstrual bleeding is the most frequent type of bleed in the carriers.
Identifier: ORPHA:177926
Parent terms: is a Hemophilia A
